# abnormality of radial diaphysis

Organism: Homo sapiens
Source: Harmonizome dataset GWASdb SNP-Phenotype Associations
Set type: phenotype
Association: gene-phenotype associations by manual GWAS curation
Measurement: genetic association by data aggregation from genome-wide association and other genetic association studies

An anomaly of the radial diaphysis. (Human Phenotype Ontology, HP_0004027)

Genes (365):
HLA-DRA, IL23R, STAT4, TSBP1, LPP, ATG16L1, NOTCH4, TNXB, BLTP1, OTUD3, ATXN2, ITGAM, HLA-DPA1, ERBB3, BAG6, TAP2, MCCD1, CARINH, HLA-F-AS1, EHMT2, CLEC16A, HLA-DMB, C2, NAA25, CD58,
NKX2-3, ETS1, CTSH, HLA-DQA2, HLA-DQB2, HLA-DRB4, IL13, EVI5, TAGAP, ZGPAT, CFB, TRAF1, TNFRSF1A, TNFSF14, AHI1, TNPO3, LACC1, BTNL2, PUS10, TNIP1, HLA-DQA1, TNFAIP3, GSDMB, CEP43, MST1,
MMEL1, BACH2, GLIS3, ANKRD55, CD86, SIRPG, IL2RA, HLA-DMA, CCR6, CD69, IFIH1, PRKD2, CYP24A1, METTL1, CDSN, PSORS1C1, POU5F1, CTLA4, CBLB, STAT3, SP140, PTPN2, TNFSF15, TCF19, SLC30A7,
KIF1B, BANK1, RNF5, BRD2, NCOA5, SPRED2, PPT2, CDKAL1, ZMIZ1, STAT2, LOC100506459, ITLN1, JAZF1, INAVA, ATXN2L, AGAP2, HORMAD2, SBNO2, DHX16, ICOSLG, AGER, TIMMDC1, MALT1, CD247, CD6,
IGF2, PHRF1, DKKL1, MAPK1, ZNF767P, SKAP2, ICOS, RNASEL, HLA-DPB1, PXK, PLEK, PVT1, ARHGAP31, CD40, CLECL1, CD226, SPATA2, MPV17L2, MERTK, C6orf15, ADAD1, SLC15A2, UBASH3A, BATF, CIMAP1B,
IL7R, CTNNA3, MLANA, ZFP90, LOC100506047, SLC44A4, IL17REL, MACIR, FAM107A, HLA-F, RPS6KB1, KCNMA1, ZBTB46, MANBA, SOX5, PRRC2A, HSPA1L, WHR1, MGAT5, EPS15L1, SKIC2, HCG22, HACE1, PRKRA, SPEF2,
LOC100294145, NELFE, SAE1, AK5, SUMF1, MSH5, MPHOSPH9, MYNN, SNHG28, TMEM39A, CLSTN2, SYK, GRB10, ARHGEF10, GPC5, PVR, ZNF433, KIF21B, VAV2, TRIM31, KANK1, MUCL3, LINC01551, ASAP1, PDZRN4,
CSMD1, LEKR1, NDFIP1, DNAJB11, RAPGEF5, RPL5, RREB1, RELN, FCRL3, NRXN1, MOG, C1GALT1, ALPK2, TRIM2, EGFL6, CHST12, PLCL2, NLRP11, CARMIL1, SLC24A3, TIAM1, TOGARAM2, TLL1, PCSK5, YWHAG,
MET, AXDND1, OPCML, TG, KPNB1, IL12A, LOC100506023, NCKAP5, GPR75-ASB3, SAMD12, VTI1A, POPDC3, POU2F3, FHIT, DDX39B, IMMP2L, HSDL1, ETV6, CDH18, PCDH7, DYSF, DIPK1A, ELMO1, ERBB4, PHACTR2,
HS6ST3, TRIM10, HDAC9, SDCBP2, NXN, TBC1D4, CLDN14, RNF213, PARD3B, TNKS, SMAD3, EFNA5, APBB1IP, MCTP2, CNDP2, GRM7, DGKQ, DPPA2, PKIA, HEMK1, RBMS3, CCHCR1, MAML3, GATC, CYFIP1,
NKAIN2, ALDH1A2, EVA1A, HSD17B2, CD300A, ZNF423, NSD1, CASK, COL27A1, SLIT3, NPHS2, DENND1A, ERG, TGFBR3, LRRC4C, PSORS1C2, ANKRD26P3, GRIK1, NRG1, GALNT17, CTNND2, STX8, E2F5, MAGEB10, TNP2,
RBFOX1, TRAPPC9, ST6GALNAC3, LOC388210, CACNA2D1, CPVL, MUC22, PTCHD1-AS, CPE, KSR2, ARHGEF12, CADM2, MUC21, SYN3, ZBTB20, CRACD, CPNE4, AACS, RIN2, BABAM2, ARHGEF3, TRIM26, ASB3, APOM, DNAAF4,
A2ML1, PLXNA2, CNTN6, ROBO2, OSBP2, NCF4, IL6, EPHA6, SFSWAP, LOC158435, RPS6KA1, ARHGAP17, PPP3CA, ZFP69, IL7, RAB3B, HNRNPLL, RRP1B, ALK, ARMC9, GFI1, AGBL1, KDM4C, TSPAN16, IRAK2,
GRIK4, GIMAP1-GIMAP5, DSCAML1, NOL10, TENM4, CENPM, AGPAT1, CHODL, RSPO2, NPAS3, C1QB, SUSD3, DOCK2, SORBS2, CADPS2, FBXO32, USP8, HPGDS, DNM3, LRRK1, UNC5B, PTGER3, CTNNA2, ICAM3, PDZD2,
CDH11, TTYH2, IL12RB2, HAPLN1, COL25A1, PAK5, TAFA1, MXD1, HDGFL3, DIAPH1, CYB5B, LOC440600, KLRB1, DSCAM, STK39

Link: http://jjwanglab.org/gwasdb/gwasdb2/gwasdb2/go_trait/HP:0004027
